Gene list: jvgnfchg
Species: Homo sapiens
Database: Enrichr library Enrichr Users Contributed Lists 2020
Set type: gene lists contributed by users
Resource: https://maayanlab.cloud/Enrichr

Genes (52):
- PLAGL1 (PLAG1 like zinc finger 1)
- ADAM9 (ADAM metallopeptidase domain 9)
- PIGK (phosphatidylinositol glycan anchor biosynthesis class K)
- PEG3 (paternally expressed 3)
- FAM76B (family with sequence similarity 76 member B)
- CLOCK (clock circadian regulator)
- NEUROD1 (neuronal differentiation 1)
- AQP4 (aquaporin 4)
- BIRC6 (baculoviral IAP repeat containing 6)
- PRDX2 (peroxiredoxin 2)
- PRKCSH (PRKCSH beta subunit of glucosidase II)
- CLK4 (CDC like kinase 4)
- ARMC10 (armadillo repeat containing 10)
- S100Z (S100 calcium binding protein Z)
- SON (SON DNA and RNA binding protein)
- SLF1 (SMC5/6 complex localization factor 1)
- TTC14 (tetratricopeptide repeat domain 14)
- PTPRB (protein tyrosine phosphatase receptor type B)
- JMJD1C (jumonji domain containing 1C)
- PRSS3P2 (PRSS3 pseudogene 2)
- KLHL41 (kelch like family member 41)
- KLHL7 (kelch like family member 7)
- RANBP2 (RAN binding protein 2)
- ST18 (ST18 C2H2C-type zinc finger transcription factor)
- ADAM22 (ADAM metallopeptidase domain 22)
- PRSS2 (serine protease 2)
- NUPR1 (nuclear protein 1, transcriptional regulator)
- CLK1 (CDC like kinase 1)
- LGR4 (leucine rich repeat containing G protein-coupled receptor 4)
- KDR (kinase insert domain receptor)
- TRAPPC8 (trafficking protein particle complex subunit 8)
- PRSS1 (serine protease 1)
- SLMAP (sarcolemma associated protein)
- HNMT (histamine N-methyltransferase)
- GPCPD1 (glycerophosphocholine phosphodiesterase 1)
- MRPL18 (mitochondrial ribosomal protein L18)
- DENND4C (DENN domain containing 4C)
- ARID2 (AT-rich interaction domain 2)
- TCF24 (transcription factor 24)
- SRSF7 (serine and arginine rich splicing factor 7)
- SLITRK6 (SLIT and NTRK like family member 6)
- RNH1 (ribonuclease/angiogenin inhibitor 1)
- NEMF (nuclear export mediator factor)
- ALDOA (aldolase, fructose-bisphosphate A)
- FMNL2 (formin like 2)
- PHIP (PHIP subunit of CUL4-Ring ligase complex)
- CHCHD10 (coiled-coil-helix-coiled-coil-helix domain containing 10)
- FTH1 (ferritin heavy chain 1)
- HNRNPH1 (heterogeneous nuclear ribonucleoprotein H1)
- BIRC2 (baculoviral IAP repeat containing 2)
- SYNJ1 (synaptojanin 1)
- PRSS3 (serine protease 3)
